GO2000505 regulation of energy homeostasis
Homo sapiens, miEAA, miRWalk GO mature

microRNAs (25):
hsa-let-7b-5p, hsa-miR-106b-3p, hsa-miR-128-3p, hsa-miR-130b-3p, hsa-miR-132-3p, hsa-miR-148b-3p, hsa-miR-153-3p, hsa-miR-15a-5p, hsa-miR-182-5p, hsa-miR-183-5p, hsa-miR-186-5p, hsa-miR-192-5p, hsa-miR-196a-5p, hsa-miR-19b-3p, hsa-miR-215-5p, hsa-miR-223-3p, hsa-miR-27a-3p, hsa-miR-29b-3p, hsa-miR-30a-5p, hsa-miR-30e-5p, hsa-miR-335-5p, hsa-miR-652-3p, hsa-miR-9-5p, hsa-miR-96-5p, hsa-miR-98-5p
